Gene list: Cryptophthalmia
Species: Homo sapiens
Database: Harmonizome dataset DISEASES Text-mining Gene-Disease Association Evidence Scores 2025
Set type: disease
Association: gene-disease associations from automated text-mining of biomedical literature
Measurement: association by text-mining

Genes (66):
FREM2 FRAS1 FREM1 FREM3 VWA2 GRIP1 HMCN1 NPNT ITGA8 DORIP1 HMCN2 SIX2 FBN2 FOXE3 CFAP43 PAX2 SALL1 ZNF335 GDNF ANKLE2 CEP85L PORCN ALX3 SIX5 ROBO2
KERA HOXD11 FURIN SIX1 EYA1 PAX6 BMP4 ALX1 VSX2 EGFL6 OTX2 SLIT3 CRYBB3 ZNF157 PDLIM1 TTLL11 ITGA3 STRA6 LAMA5 CER1 VPS41 CCDC171 HPSE2 CELSR2 SNAPC3
TBX18 ALX4 B9D1 TSSK4 RET TMEM260 LLPH RAX UPK3A EGF GDF11 SRGAP1 INVS ABCC9 BMP8B GFRA1
